Organism: Caenorhabditis elegans
Source: WormEnrichr library Anatomic Associations WormBase 2018
Set type: genes associated with an anatomical structure

Genes (44):
ace-3, ace-4, ccpp-1, cfi-1, cha-1, che-2, cho-1, cil-7, clhm-1, daf-1, daf-19, daf-25, daf-37, daf-38, des-2, dop-6, dyf-3, efn-2, egl-2, gcy-19, inx-18, klp-6, kpc-1, lag-2, lgc-53,
lys-1, mapk-15, nas-13, ncr-1, nphp-2, npr-1, npr-5, osm-3, osm-9, pnc-1, sox-2, srab-12, tba-6, tcl-2, top-1, unc-103, unc-17, unc-5, unc-9

Gene list: IL2 neuron(WBbt:0005118)
